Organism: Rattus norvegicus
Source: Alliance of Genome Resources disease annotations
Evidence codes: IEA electronic annotation

Associated genes (1):
- Phka1 (phosphorylase kinase regulatory subunit alpha 1): implicated via orthology, IEA based on PHKA1 (Hsa), Phka1 (Mmu)

Disease: glycogen storage disease IXD
A glycogen storage disease IX that is characterized by X-linked inheritance of variable exercise-induced muscle weakness or stiffness that has material basis in mutation in the PHKA1 gene on chromosome Xq13.
Identifier: DOID:0111040
Synonyms: glycogenosis due to muscle phosphorylase kinase deficiency; glycogenosis type 9D; glycogenosis type 9E; glycogenosis type IXd; glycogenosis type IXe; glycogen storage disease due to muscle phosphorylase kinase deficiency
Parent terms: is a glycogen storage disease IX; is a X-linked recessive disease
